# gastrointestinal stromal tumor

Organism: Mus musculus
Source: Alliance of Genome Resources disease annotations
Evidence codes: IEA electronic annotation; TAS traceable author statement

All tumors in the GASTROINTESTINAL TRACT arising from mesenchymal cells (MESODERM) except those of smooth muscle cells (LEIOMYOMA) or Schwann cells (SCHWANNOMA).

Associated genes (15):
- Bag6 (BCL2-associated athanogene 6): marker via orthology, IEA based on BAG6 (Hsa)
- Kit (Kit proto-oncogene receptor tyrosine kinase): implicated via orthology, IEA based on KIT (Hsa) | implicated, TAS (Kit<tm2Bsm>) PMID:12754375; TAS (Kit<tm1Bpr>) PMID:16061643; TAS (Kit<tm1Shta>) PMID:18098338; 1 more
- Braf (B-Raf proto-oncogene, serine/threonine kinase): implicated, TAS (Braf<tm1Mmcm>) PMID:32944951
- Sdha (succinate dehydrogenase complex, subunit A, flavoprotein (Fp)): implicated via orthology, IEA based on SDH1 (Sce)
- Setd2 (SET domain containing 2): implicated via orthology, IEA based on SETD2 (Hsa)
- Sdhc (succinate dehydrogenase complex, subunit C, integral membrane protein): implicated via orthology, IEA based on SDHC (Hsa)
- Shh (sonic hedgehog signaling molecule): marker via orthology, IEA based on SHH (Hsa)
- Mir222 (microRNA 222): implicated via orthology, IEA based on MIR222 (Hsa)
- Slco1b2 (solute carrier organic anion transporter family, member 1b2): implicated via orthology, IEA based on SLCO1B3 (Hsa)
- Mir221 (microRNA 221): implicated via orthology, IEA based on MIR221 (Hsa)
- Nf2 (neurofibromin 2): implicated via orthology, IEA based on NF2 (Hsa)
- Sdhb (succinate dehydrogenase complex, subunit B, iron sulfur (Ip)): implicated via orthology, IEA based on SDHB (Hsa)
- Tert (telomerase reverse transcriptase): implicated via orthology, IEA based on TERT (Hsa)
- Csf1r (colony stimulating factor 1 receptor): implicated via orthology, IEA based on CSF1R (Hsa)
- Stim1 (stromal interaction molecule 1): implicated via orthology, IEA based on STIM1 (Hsa)

Further genes annotated to more specific terms (1):
- Sdhd (succinate dehydrogenase complex, subunit D, integral membrane protein)

Identifier: DOID:9253
Synonyms: GANT; gastrointestinal stromal neoplasm; gastrointestinal stromal neoplasms; Gastrointestinal Stromal Sarcoma; gastrointestinal stromal tumors; gastrointestinal stromal tumour
Parent terms: is a gastrointestinal system cancer; is a Connective Tissue Neoplasms; is a Gastrointestinal Neoplasms
Child terms with annotated genes: Carney-Stratakis syndrome (3)
